Organism: Danio rerio
Source: FishEnrichr library Phenotype GeneRIF
Set type: genes linked to the term through PubMed papers that mention both

Genes (17):
fli1, sb:eu779, hand2, klf8, ndr1, dyrk2, gdf3, osr1, wnt8a, lef1, aqp8a.1, tbx5a, tdgf1, efnb1, fgf24, spaw, pitx2

Gene list: lateral mesoderm morphogenesis
